Noonan syndrome 13
Caenorhabditis elegans, Alliance of Genome Resources disease annotations

A Noonan syndrome characterized by developmental delay, variably impaired intellectual development, reduced postnatal growth, and craniofacial anomalies that has material basis in heterozygous mutation in the MAPK1 gene on chromosome 22q11.22, where the mutation enhances phosphorylation of the kinase.

Identifier: DOID:0112161
Synonyms: MAPK1-RELATED CONDITION; NS13
Parent terms: is a autosomal dominant disease; is a Noonan syndrome
Evidence codes: IEA electronic annotation

Associated genes (1):
- mpk-1 (Mitogen-activated protein kinase mpk-1): implicated via orthology, IEA based on MAPK1 (Hsa)
